# abnormal feces lipid level

Organism: Mus musculus
Source: Mouse Genome Informatics, Mammalian Phenotype annotations of single-gene genotypes

any anomaly in the concentrations of fat-soluble substances (molecules composed of carbon and hydrogen and are characteristically insoluble in water) in the feces

Genes whose perturbation gives this phenotype (7):
- Abcb4 (ATP-binding cassette, sub-family B member 4): Abcb4<tm1Bor>/Abcb4<tm1Bor> PMID:15930516
- Lipe (lipase E, hormone sensitive type): Lipe<tm1Land>/Lipe<tm1Land> PMID:18335062
- Acot13 (acyl-CoA thioesterase 13): Acot13<tm1Deco>/Acot13<tm1Deco> PMID:22345407
- Cyth3 (cytohesin 3): Cyth3<tm2a(KOMP)Wtsi>/Cyth3<tm2a(KOMP)Wtsi> PMID:30837656
- Abhd11 (abhydrolase domain containing 11): Abhd11<tm1Esco>/Abhd11<tm1Esco> PMID:32579589
- epi (exocrine pancreatic insufficiency): epi/? PMID:4782672
- Cyp27a1 (cytochrome P450, family 27, subfamily a, polypeptide 1): Cyp27a1<tm1Elt>/Cyp27a1<tm1Elt> PMID:11001949

Further genes annotated to more specific terms (12):
Clps, Cyp2c70, Cyp7a1, Cyp8b1, Eif2ak3, Nkx2-3, P2ry13, Pnlip, Sar1b, Slc10a2, Slc51a, Tnf

Identifier: MP:0014476
Synonyms: abnormal faeces lipid amount; abnormal feces lipid content
Parent terms: is a abnormal lipid level; is a abnormal feces composition
Child terms with annotated genes: steatorrhea (9); abnormal feces bile salt level (4); abnormal feces cholesterol level (3)
